# hypertrophic cardiomyopathy 9

Organism: Caenorhabditis elegans
Source: Alliance of Genome Resources disease annotations
Evidence codes: IEA electronic annotation

A familial hypertrophic cardiomyopathy that has material basis in heterozygous mutation in the TTN gene on chromosome 2q31.

Associated genes (2):
- igdb-2 (Ig-like and fibronectin type-III domain-containing protein 2): implicated via orthology, IEA based on TTN (Hsa)
- unc-22 (Twitchin;non-specific serine/threonine protein kinase): implicated via orthology, IEA based on TTN (Hsa)

Identifier: DOID:0110315
Synonyms: cardiomyopathy, familial hypertrophic, 9; CMH9
Parent terms: is a familial hypertrophic cardiomyopathy
